TG(20:4(5Z,8Z,11Z,14Z)/20:3n6/22:5(4Z,7Z,10Z,13Z,16Z))
Homo sapiens, Harmonizome dataset HMDB Metabolites of Enzymes

Link: http://www.hmdb.ca/metabolites/HMDB54213
Set type: metabolite
Association: protein-metabolite associations by manual literature curation
Measurement: association by literature curation

Genes (34):
- APOA1 (apolipoprotein A1)
- APOA4 (apolipoprotein A4)
- APOA5 (apolipoprotein A5)
- APOB (apolipoprotein B)
- APOC3 (apolipoprotein C3)
- APOE (apolipoprotein E)
- CD36 (CD36 molecule (CD36 blood group))
- CEL (carboxyl ester lipase)
- CES1 (carboxylesterase 1)
- CETP (cholesteryl ester transfer protein)
- CPT1A (carnitine palmitoyltransferase 1A)
- CPT1B (carnitine palmitoyltransferase 1B)
- CPT2 (carnitine palmitoyltransferase 2)
- DGAT1 (diacylglycerol O-acyltransferase 1)
- DGAT2 (diacylglycerol O-acyltransferase 2)
- LIPA (lipase A, lysosomal acid type)
- LIPC (lipase C, hepatic type)
- LIPE (lipase E, hormone sensitive type)
- LIPF (lipase F, gastric type)
- LIPG (lipase G, endothelial type)
- LPL (lipoprotein lipase)
- MGLL (monoglyceride lipase)
- MOGAT1 (monoacylglycerol O-acyltransferase 1)
- MOGAT2 (monoacylglycerol O-acyltransferase 2)
- MOGAT3 (monoacylglycerol O-acyltransferase 3)
- MTTP (microsomal triglyceride transfer protein)
- P4HB (prolyl 4-hydroxylase subunit beta)
- PLB1 (phospholipase B1)
- PNLIP (pancreatic lipase)
- PNLIPRP1 (pancreatic lipase related protein 1)
- PNLIPRP2 (pancreatic lipase related protein 2 (gene/pseudogene))
- PNPLA3 (patatin like domain 3, 1-acylglycerol-3-phosphate O-acyltransferase)
- PNPLA4 (patatin like domain 4, phospholipase and triacylglycerol lipase)
- SLC27A1 (solute carrier family 27 member 1)
